Organism: Homo sapiens
Source: Probes & Drugs

Targets (16):
- GABRA1 (gamma-aminobutyric acid type A receptor subunit alpha1): biochemical pActivity 7.55
- GABRA2 (gamma-aminobutyric acid type A receptor subunit alpha2): biochemical pActivity 7.55
- GABRA3 (gamma-aminobutyric acid type A receptor subunit alpha3): biochemical pActivity 7.55
- GABRA4 (gamma-aminobutyric acid type A receptor subunit alpha4): biochemical pActivity 7.55
- GABRA5 (gamma-aminobutyric acid type A receptor subunit alpha5): biochemical pActivity 7.55
- GABRA6 (gamma-aminobutyric acid type A receptor subunit alpha6): biochemical pActivity 7.55
- GABRB1 (gamma-aminobutyric acid type A receptor subunit beta1): biochemical pActivity 7.55
- GABRB2 (gamma-aminobutyric acid type A receptor subunit beta2): biochemical pActivity 7.55
- GABRB3 (gamma-aminobutyric acid type A receptor subunit beta3): biochemical pActivity 7.55
- GABRD (gamma-aminobutyric acid type A receptor subunit delta): biochemical pActivity 7.55
- GABRE (gamma-aminobutyric acid type A receptor subunit epsilon): biochemical pActivity 7.55
- GABRG1 (gamma-aminobutyric acid type A receptor subunit gamma1): biochemical pActivity 7.55
- GABRG2 (gamma-aminobutyric acid type A receptor subunit gamma2): biochemical pActivity 7.55
- GABRG3 (gamma-aminobutyric acid type A receptor subunit gamma3): biochemical pActivity 7.55
- GABRP (gamma-aminobutyric acid type A receptor subunit pi): biochemical pActivity 7.55
- GABRQ (gamma-aminobutyric acid type A receptor subunit theta): biochemical pActivity 7.55

Compound: PD182901
